Organism: Homo sapiens
Source: Enrichr library Rummagene signatures
Set type: gene sets mined from supplementary tables of open-access papers
Resource: https://rummagene.com/

Labelled up (109):
SYNPO2 SYT11 ERC1 TGFBR2 SGCA NAV3 MEF2C ADH1A CPXM2 SOBP CASQ2 RGL1 RGS2 COPZ2 SORBS1 CYP2U1 PAMR1 PDZRN3 SRPX PDLIM3 ZNF25 PDK4 FZD7 NCAM1 RGS1
COLEC12 MAP1A RHOJ PRUNE2 ROR1 SYNM EPHA3 ACTN1 SLC16A4 CYYR1 GPX3 PKDCC DENND5A FBXL7 NFIA C1S NFIX BNC2 SSPN DPT FBLN5 LMO3 CNTN1 AXL HSPB6
ATP1A2 CAVIN1 ANGPTL2 DDR2 ITM2A MFAP4 BOC RPS6KA2 SPARCL1 PRRT2 LAMB2 ADH1B SBSPON FAXDC2 CELF2 KCTD12 C7 SORBS2 WLS OAT MAOB KCNMB1 LAMA2 MAMDC2 ZCCHC24
LRCH2 ZFHX4 CALD1 SPON1 DENND5B SPEG CAVIN2 FHL1 THRA PPP1R12B FERMT2 CRTAP SLC9A9 PTCH1 NR3C2 MYOM1 DIXDC1 MEIS1 STXBP6 ADH1C ABI3BP FAM50B FNBP1 NRP2 LRRK2
LYVE1 ITPR1 COL14A1 FGL2 PRKCB MSRB3 KCNJ8 DCHS1 PDGFRA

Set: PMC8896384-12957 2022 2538 MOESM3 ESM.docx-0-Table S2 The List Of DE-miRNAs And DE-mRNAs Up-Regulated Or Down-Regulated In BLCA 3
Study: PMC8896384
